GOS3
Homo sapiens, Harmonizome dataset CCLE Cell Line Gene Mutation Profiles

disease: astrocytoma/oligodendroglioma (Cell Line Ontology, CLO_0003550)

Set type: cell line
Association: gene-cell line associations by mutation of gene in cell line
Measurement: gene mutation by hybrid capture sequencing

Genes (87):
- ACVR1C (activin A receptor type 1C)
- ADAM17 (ADAM metallopeptidase domain 17)
- ADAM28 (ADAM metallopeptidase domain 28)
- AKAP12 (A-kinase anchoring protein 12)
- AKAP9 (A-kinase anchoring protein 9)
- ALPK2 (alpha kinase 2)
- ARID1A (AT-rich interaction domain 1A)
- BCR (BCR activator of RhoGEF and GTPase)
- BLK (BLK proto-oncogene, Src family tyrosine kinase)
- BMP4 (bone morphogenetic protein 4)
- CAMK2A (calcium/calmodulin dependent protein kinase II alpha)
- CBL (Cbl proto-oncogene)
- CCR5 (C-C motif chemokine receptor 5)
- CDH3 (cadherin 3)
- CDK11B (cyclin dependent kinase 11B)
- CEP43 (centrosomal protein 43)
- CFI (complement factor I)
- CHD1 (chromodomain helicase DNA binding protein 1)
- CIT (citron rho-interacting serine/threonine kinase)
- CLTCL1 (clathrin heavy chain like 1)
- CTBP2 (C-terminal binding protein 2)
- CTSV (cathepsin V)
- DACH1 (dachshund family transcription factor 1)
- DNAH8 (dynein axonemal heavy chain 8)
- EDN1 (endothelin 1)
- EGFR (epidermal growth factor receptor)
- EPHB1 (EPH receptor B1)
- ETV1 (ETS variant transcription factor 1)
- FGFR3 (fibroblast growth factor receptor 3)
- FLI1 (Fli-1 proto-oncogene, ETS transcription factor)
- FN1 (fibronectin 1)
- GLI3 (GLI family zinc finger 3)
- GRIA3 (glutamate ionotropic receptor AMPA type subunit 3)
- GRK2 (G protein-coupled receptor kinase 2)
- GUCY2C (guanylate cyclase 2C)
- HERC2 (HECT and RLD domain containing E3 ubiquitin protein ligase 2)
- ILK (integrin linked kinase)
- KLK7 (kallikrein related peptidase 7)
- KMT2C (lysine methyltransferase 2C)
- LETM2 (leucine zipper and EF-hand containing transmembrane protein 2)
- MAML3 (mastermind like transcriptional coactivator 3)
- MAP3K1 (mitogen-activated protein kinase kinase kinase 1)
- MAP3K14 (mitogen-activated protein kinase kinase kinase 14)
- MAPKBP1 (mitogen-activated protein kinase binding protein 1)
- MAST2 (microtubule associated serine/threonine kinase 2)
- MCM3AP-AS1 (MCM3AP antisense RNA 1)
- MINK1 (misshapen like kinase 1)
- MN1 (MN1 proto-oncogene, transcriptional regulator)
- MYLK (myosin light chain kinase)
- NCAM1 (neural cell adhesion molecule 1)
- NCOA3 (nuclear receptor coactivator 3)
- NEK3 (NIMA related kinase 3)
- NEK5 (NIMA related kinase 5)
- NFIA (nuclear factor I A)
- NOTCH1 (notch receptor 1)
- NPR1 (natriuretic peptide receptor 1)
- NR1H2 (nuclear receptor subfamily 1 group H member 2)
- NUP214 (nucleoporin 214)
- PAX3 (paired box 3)
- PDGFRA (platelet derived growth factor receptor alpha)
- PGR (progesterone receptor)
- PIK3C2G (phosphatidylinositol-4-phosphate 3-kinase catalytic subunit type 2 gamma)
- PIP5K1B (phosphatidylinositol-4-phosphate 5-kinase type 1 beta)
- PPP3R1 (protein phosphatase 3 regulatory subunit B, alpha)
- PRKACA (protein kinase cAMP-activated catalytic subunit alpha)
- PRKDC (protein kinase, DNA-activated, catalytic subunit)
- PTEN (phosphatase and tensin homolog)
- RAPGEF2 (Rap guanine nucleotide exchange factor 2)
- RASGRF1 (Ras protein specific guanine nucleotide releasing factor 1)
- RECQL4 (RecQ like helicase 4)
- REM1 (RRAD and GEM like GTPase 1)
- RGL4 (ral guanine nucleotide dissociation stimulator like 4)
- ROBO1 (roundabout guidance receptor 1)
- RPS6KL1 (ribosomal protein S6 kinase like 1)
- SP140 (SP140 nuclear body protein)
- STAT1 (signal transducer and activator of transcription 1)
- STK31 (serine/threonine kinase 31)
- TIE1 (tyrosine kinase with immunoglobulin like and EGF like domains 1)
- TLK1 (tousled like kinase 1)
- TMEM123 (transmembrane protein 123)
- TMPO (thymopoietin)
- TP63 (tumor protein p63)
- TRIB3 (tribbles pseudokinase 3)
- TRPS1 (transcriptional repressor GATA binding 1)
- TTBK1 (tau tubulin kinase 1)
- TTN (titin)
- VEGFC (vascular endothelial growth factor C)
